Organism: Rattus norvegicus
Source: Gene Ontology annotations
Aspect: cellular component
Evidence codes: IBA biological aspect of ancestor; IDA direct assay; IEA electronic annotation; ISO sequence orthology

Genes annotated directly (9):
- Apoa1 (apolipoprotein A1): part of, IBA
- Apoa2 (apolipoprotein A2): part of, ISO
- Apoa4 (apolipoprotein A4): part of, IDA PMID:6591177; IBA; IEA; ISO
- Apoa5 (apolipoprotein A5): part of, IBA; ISO
- Apob (apolipoprotein B): part of, ISO
- Apoc2 (apolipoprotein C2): part of, IEA; IBA; ISO
- Apoc3 (apolipoprotein C3): part of, IBA; ISO
- Apoe (apolipoprotein E): part of, IDA PMID:6631239; IBA; ISO
- Apoh (apolipoprotein H): part of, ISO

GO term: chylomicron
A large lipoprotein particle (diameter 75-1200 nm) composed of a central core of triglycerides and cholesterol surrounded by a protein-phospholipid coating. The proteins include one molecule of apolipoprotein B-48 and may include a variety of apolipoproteins, including APOAs, APOCs and APOE. Chylomicrons are found in blood or lymph and carry lipids from the intestines into other body tissues.
Identifier: GO:0042627
Parent terms: is a plasma lipoprotein particle
Child terms with annotated genes: mature chylomicron (1); chylomicron remnant (1)
